Organism: Homo sapiens
Source: KEA3, STRING.bind library
Content: physical partners from STRING

Interacting proteins (11):
- AKT1 (AKT serine/threonine kinase 1)
- BECN1 (beclin 1)
- COPS5 (COP9 signalosome subunit 5)
- DAPK2 (death associated protein kinase 2)
- DAPK3 (death associated protein kinase 3)
- GRIN2B (glutamate ionotropic receptor NMDA type subunit 2B)
- MAPK1 (mitogen-activated protein kinase 1)
- MAPT (microtubule associated protein tau)
- MIB1 (MIB E3 ubiquitin protein ligase 1)
- PDCD6 (programmed cell death 6)
- UNC5B (unc-5 netrin receptor B)

Kinase: DAPK1 (death associated protein kinase 1)
